# 29 iModulon

Organism: Methylotuvimicrobium buryatense 5GB1
Source: iModulonDB, dataset modulome
Method: independent component analysis of an RNA expression compendium
Expression variance explained: 0.78%

Member genes:
- crp (EQU24_RS00105): cAMP-activated global transcriptional regulator CRP [Transcription]
- EQU24_RS00145: hypothetical protein [Translation, ribosomal structure and biogenesis]
- EQU24_RS00190: hypothetical protein
- EQU24_RS00195: DUF4338 domain-containing protein [Replication, recombination and repair]
- EQU24_RS00205: IS66 family transposase [Replication, recombination and repair]
- EQU24_RS00255: hypothetical protein
- EQU24_RS00295: hypothetical protein
- EQU24_RS00595: multicopper oxidase [Energy production and conversion]
- EQU24_RS01155: hypothetical protein
- EQU24_RS01215: IS66 family transposase [Replication, recombination and repair]
- EQU24_RS01635: EAL domain-containing protein [Signal transduction mechanisms]
- EQU24_RS01640: alpha/beta hydrolase [Function unknown]
- EQU24_RS01645: sulfate ABC transporter ATP-binding protein [Inorganic ion transport and metabolism]
- cysW (EQU24_RS01650): sulfate ABC transporter permease subunit CysW [Inorganic ion transport and metabolism]
- cysT (EQU24_RS01655): sulfate ABC transporter permease subunit CysT [Inorganic ion transport and metabolism]
- EQU24_RS01660: sulfate ABC transporter substrate-binding protein [Inorganic ion transport and metabolism]
- EQU24_RS01665: alginate export family protein [Cell wall/membrane/envelope biogenesis]
- EQU24_RS01670: DUF2292 domain-containing protein
- EQU24_RS01840: 5'-deoxynucleotidase [Function unknown]
- EQU24_RS02110
- EQU24_RS02170: LapA family protein [Function unknown]
- EQU24_RS02350: DEAD/DEAH box helicase [Translation, ribosomal structure and biogenesis]
- rsxC (EQU24_RS02610): electron transport complex subunit RsxC [Energy production and conversion]
- secB (EQU24_RS02660): protein-export chaperone SecB [Intracellular trafficking, secretion, and vesicular transport]
- EQU24_RS02920: hypothetical protein [Cell wall/membrane/envelope biogenesis]
- EQU24_RS03110: cytochrome bc complex cytochrome b subunit [Energy production and conversion]
- EQU24_RS03540: 6-carboxytetrahydropterin synthase [Coenzyme transport and metabolism]
- EQU24_RS03580: SulP family inorganic anion transporter [Inorganic ion transport and metabolism]
- ectA (EQU24_RS03610): diaminobutyrate acetyltransferase [Transcription]
- EQU24_RS03625: tetratricopeptide repeat protein [Function unknown]
- ispE (EQU24_RS03765): 4-(cytidine 5'-diphospho)-2-C-methyl-D-erythritol kinase [Nucleotide transport and metabolism]
- rpsJ (EQU24_RS03870): 30S ribosomal protein S10 [Translation, ribosomal structure and biogenesis]
- rpmD (EQU24_RS03965): 50S ribosomal protein L30 [Translation, ribosomal structure and biogenesis]
- EQU24_RS04110: type II toxin-antitoxin system HicB family antitoxin [Function unknown]
- EQU24_RS04650: hypothetical protein [Post-translational modification, protein turnover, and chaperones]
- EQU24_RS05295: hypothetical protein
- cobS (EQU24_RS05320): adenosylcobinamide-GDP ribazoletransferase [Coenzyme transport and metabolism]
- EQU24_RS05425: energy transducer TonB [Cell wall/membrane/envelope biogenesis]
- EQU24_RS05655: exosortase system-associated protein, TIGR04073 family
- mmoX (EQU24_RS05885): methane monooxygenase [Coenzyme transport and metabolism]
- purE (EQU24_RS06115): 5-(carboxyamino)imidazole ribonucleotide mutase [Nucleotide transport and metabolism]
- EQU24_RS06225: hypothetical protein
- EQU24_RS06320
- ispG (EQU24_RS06450): flavodoxin-dependent (E)-4-hydroxy-3-methylbut-2-enyl-diphosphate synthase [Lipid transport and metabolism]
- EQU24_RS06670: hypothetical protein
- EQU24_RS06755: phospholipid carrier-dependent glycosyltransferase
- EQU24_RS07190: nitrogen regulation protein NR(II) [Signal transduction mechanisms]
- EQU24_RS07240: DUF2934 domain-containing protein [Lipid transport and metabolism]
- EQU24_RS07440: Bax inhibitor-1/YccA family protein [Function unknown]
- EQU24_RS07625: hypothetical protein
- csrA (EQU24_RS07950): carbon storage regulator CsrA [Translation, ribosomal structure and biogenesis]
- EQU24_RS07955
- EQU24_RS07970: hypothetical protein
- EQU24_RS08010: DUF1566 domain-containing protein [Function unknown]
- EQU24_RS08065: type II toxin-antitoxin system VapC family toxin [Function unknown]
- EQU24_RS08180: addiction module toxin, HicA family [Cell motility]
- EQU24_RS08285: hypothetical protein
- EQU24_RS08555: hypothetical protein
- EQU24_RS08595: TetR/AcrR family transcriptional regulator [Transcription]
- EQU24_RS08695: OmpA family protein [Cell wall/membrane/envelope biogenesis]
- EQU24_RS08770: 1-deoxy-D-xylulose-5-phosphate synthase [Coenzyme transport and metabolism]
- EQU24_RS08775: copper resistance protein [Inorganic ion transport and metabolism]
- EQU24_RS08780: copper resistance protein CopC [Function unknown]
- EQU24_RS08785: MMPL family transporter [Function unknown]
- EQU24_RS08790: MarR family transcriptional regulator [Transcription]
- EQU24_RS08795: hypothetical protein
- EQU24_RS08800: SulP family inorganic anion transporter [Inorganic ion transport and metabolism]
- EQU24_RS08810: hypothetical protein
- EQU24_RS08840: transposase
- EQU24_RS08980: hypothetical protein
- EQU24_RS09235
- EQU24_RS09240: DNA polymerase III subunit gamma/tau [Coenzyme transport and metabolism]
- EQU24_RS09365: diacylglycerol kinase [Cell wall/membrane/envelope biogenesis]
- EQU24_RS09685
- EQU24_RS09730: DUF502 domain-containing protein [Function unknown]
- EQU24_RS09770: Na(+)-translocating NADH-quinone reductase subunit C [Energy production and conversion]
- nqrE (EQU24_RS09780): NADH:ubiquinone reductase (Na(+)-transporting) subunit E [Energy production and conversion]
- nqrM (EQU24_RS09795): (Na+)-NQR maturation NqrM [Function unknown]
- EQU24_RS09895: heavy-metal-associated domain-containing protein [Energy production and conversion]
- sufB (EQU24_RS10235): Fe-S cluster assembly protein SufB [Post-translational modification, protein turnover, and chaperones]
- sufC (EQU24_RS10240): Fe-S cluster assembly ATPase SufC [Post-translational modification, protein turnover, and chaperones]
- sufD (EQU24_RS10245): Fe-S cluster assembly protein SufD [Post-translational modification, protein turnover, and chaperones]
- EQU24_RS10255: cysteine desulfurase [Amino acid transport and metabolism]
- EQU24_RS10300: hypothetical protein
- EQU24_RS10535: STAS domain-containing protein [Signal transduction mechanisms]
- EQU24_RS10680: IS4 family transposase [Replication, recombination and repair]
- EQU24_RS10775: tyrosine-type recombinase/integrase [Replication, recombination and repair]
- EQU24_RS10780
- cas2 (EQU24_RS10865): CRISPR-associated endonuclease Cas2 [Replication, recombination and repair]
- EQU24_RS10920: hypothetical protein [Cell cycle control, cell division, chromosome partitioning]
- EQU24_RS10960: hypothetical protein
- EQU24_RS11070: HupE/UreJ family protein [Post-translational modification, protein turnover, and chaperones]
- EQU24_RS11235: type VI secretion system tube protein Hcp [Function unknown]
- EQU24_RS11625: peptidoglycan DD-metalloendopeptidase family protein [Cell cycle control, cell division, chromosome partitioning]
- EQU24_RS11905: MbtH family NRPS accessory protein [Function unknown]
- EQU24_RS12095: cytochrome c [Energy production and conversion]
- EQU24_RS12145: hypothetical protein
- EQU24_RS12430: RES domain-containing protein [Function unknown]
- EQU24_RS12435: YgiT-type zinc finger protein
- EQU24_RS12450: lactoylglutathione lyase [Amino acid transport and metabolism]
- queA (EQU24_RS12455): tRNA preQ1(34) S-adenosylmethionine ribosyltransferase-isomerase QueA [Nucleotide transport and metabolism]
- EQU24_RS12460
- EQU24_RS12655: barstar family protein [Transcription]
- aroQ (EQU24_RS12690): type II 3-dehydroquinate dehydratase [Amino acid transport and metabolism]
- EQU24_RS12805: IS4 family transposase [Replication, recombination and repair]
- EQU24_RS13015: hypothetical protein
- ubiG (EQU24_RS13135): bifunctional 2-polyprenyl-6-hydroxyphenol methylase/3-demethylubiquinol 3-O-methyltransferase UbiG [Coenzyme transport and metabolism]
- EQU24_RS13170: SRPBCC family protein [Function unknown]
- EQU24_RS13485: hypothetical protein
- EQU24_RS13515: hypothetical protein [Function unknown]
- EQU24_RS13720: metalloregulator ArsR/SmtB family transcription factor [Transcription]
- EQU24_RS13770: hypothetical protein
- EQU24_RS13805: hypothetical protein
- EQU24_RS13885: (2Fe-2S)-binding protein [Inorganic ion transport and metabolism]
- bfr (EQU24_RS13890): bacterioferritin [Inorganic ion transport and metabolism]
- EQU24_RS13970: Nif3-like dinuclear metal center hexameric protein [Function unknown]
- EQU24_RS13975
- EQU24_RS14015: L,D-transpeptidase [Cell wall/membrane/envelope biogenesis]
- EQU24_RS14025: type I-F CRISPR-associated endoribonuclease Cas6/Csy4
- EQU24_RS14035: hypothetical protein
- EQU24_RS14040: hypothetical protein
- EQU24_RS14050: AbrB/MazE/SpoVT family DNA-binding domain-containing protein [Function unknown]
- EQU24_RS14055: PIN domain-containing protein [Function unknown]
- ctaD (EQU24_RS14125): cytochrome c oxidase subunit I [Energy production and conversion]
- coxB (EQU24_RS14130): cytochrome c oxidase subunit II [Energy production and conversion]
- EQU24_RS14140: bacteriohemerythrin [Inorganic ion transport and metabolism]
- bioH (EQU24_RS14155): pimeloyl-ACP methyl ester esterase BioH [Function unknown]
- bioF (EQU24_RS14160): 8-amino-7-oxononanoate synthase [Coenzyme transport and metabolism]
- bioB (EQU24_RS14165): biotin synthase BioB [Coenzyme transport and metabolism]
- EQU24_RS14335: hypothetical protein [Function unknown]
- feoB (EQU24_RS14340): Fe(2+) transporter permease subunit FeoB [Inorganic ion transport and metabolism]
- EQU24_RS14345: ferrous iron transport protein A [Inorganic ion transport and metabolism]
- EQU24_RS14475: DUF3309 domain-containing protein [Function unknown]
- EQU24_RS14750: DUF883 family protein [Function unknown]
- EQU24_RS14760: BON domain-containing protein [Function unknown]
- EQU24_RS14800: hypothetical protein [Function unknown]
- clpS (EQU24_RS14845): ATP-dependent Clp protease adapter ClpS [Function unknown]
- EQU24_RS14850: NUDIX hydrolase [Nucleotide transport and metabolism]
- EQU24_RS14870: urease accessory protein UreF [Post-translational modification, protein turnover, and chaperones]
- ureE (EQU24_RS14875): urease accessory protein UreE [Post-translational modification, protein turnover, and chaperones]
- EQU24_RS14910: ABC transporter ATP-binding protein [Amino acid transport and metabolism]
- urtD (EQU24_RS14915): urea ABC transporter ATP-binding protein UrtD [Function unknown]
- EQU24_RS14930: hypothetical protein
- EQU24_RS15025: DEAD/DEAH box helicase [Translation, ribosomal structure and biogenesis]
- hpnH (EQU24_RS15355): adenosyl-hopene transferase HpnH [Function unknown]
- EQU24_RS15360: phytoene/squalene synthase family protein [Lipid transport and metabolism]
- shc (EQU24_RS15365): squalene--hopene cyclase [Lipid transport and metabolism]
- EQU24_RS15370: phosphorylase [Nucleotide transport and metabolism]
- EQU24_RS15485: peptide chain release factor 3 [Translation, ribosomal structure and biogenesis]
- EQU24_RS15650: DUF4168 domain-containing protein
- EQU24_RS15685: DUF1538 domain-containing protein [Function unknown]
- EQU24_RS15690: DUF1538 domain-containing protein [Function unknown]
- EQU24_RS15740: hypothetical protein
- EQU24_RS15800: TonB-dependent receptor [Inorganic ion transport and metabolism]
- EQU24_RS15990: hypothetical protein
- EQU24_RS16025: pilus assembly protein [Intracellular trafficking, secretion, and vesicular transport]
- EQU24_RS16035: Flp family type IVb pilin [Intracellular trafficking, secretion, and vesicular transport]
- EQU24_RS16055: cold-shock protein [Transcription]
- EQU24_RS16200: EAL domain-containing protein [Signal transduction mechanisms]
- EQU24_RS16225: circularly permuted type 2 ATP-grasp protein [Function unknown]
- EQU24_RS16245: hypothetical protein
- EQU24_RS16250: hypothetical protein
- EQU24_RS16285: hypothetical protein [Lipid transport and metabolism]
- EQU24_RS16520: hypothetical protein
- EQU24_RS16575
- queC (EQU24_RS16580): 7-cyano-7-deazaguanine synthase QueC [Nucleotide transport and metabolism]
- EQU24_RS16700: M48 family metallopeptidase [Post-translational modification, protein turnover, and chaperones]
- EQU24_RS16880: hypothetical protein
- umuD (EQU24_RS16885): translesion error-prone DNA polymerase V autoproteolytic subunit [Transcription]
- EQU24_RS16935: hypothetical protein
- EQU24_RS17005: TlpA family protein disulfide reductase [Post-translational modification, protein turnover, and chaperones]
- EQU24_RS17015: hypothetical protein
- EQU24_RS17155: NifX-associated nitrogen fixation protein [Function unknown]
- EQU24_RS17160: nitrogen fixation protein NifX [Function unknown]
- EQU24_RS17355: hypothetical protein
- EQU24_RS17385: hypothetical protein
- EQU24_RS17500: catalase
- groS (EQU24_RS17825): co-chaperone GroES [Post-translational modification, protein turnover, and chaperones]
- EQU24_RS18420: hypothetical protein [Function unknown]
- EQU24_RS18425: transposase [Replication, recombination and repair]
- EQU24_RS18545
- EQU24_RS18830: hypothetical protein
- EQU24_RS18860
- EQU24_RS19100: hypothetical protein
- EQU24_RS19110: glutamate 5-kinase [Nucleotide transport and metabolism]
- EQU24_RS19155: DUF2182 domain-containing protein [Function unknown]
- EQU24_RS19510: DUF2939 domain-containing protein
- EQU24_RS19515: hypothetical protein
- EQU24_RS19665: hypothetical protein
- EQU24_RS19805: septal ring lytic transglycosylase RlpA family protein [Cell wall/membrane/envelope biogenesis]
- EQU24_RS19955: RnfABCDGE type electron transport complex subunit A [Intracellular trafficking, secretion, and vesicular transport]
- EQU24_RS20230: ISAzo13 family transposase [Replication, recombination and repair]
- EQU24_RS20335: hypothetical protein
- EQU24_RS20555: pyridoxamine 5'-phosphate oxidase [Inorganic ion transport and metabolism]
- EQU24_RS20575: hypothetical protein [Carbohydrate transport and metabolism]
- EQU24_RS20590: hypothetical protein
- EQU24_RS20610: ISAs1 family transposase [Replication, recombination and repair]
- EQU24_RS20750: assimilatory sulfite reductase (NADPH) flavoprotein subunit [Energy production and conversion]
- cysI (EQU24_RS20755): assimilatory sulfite reductase (NADPH) hemoprotein subunit [Energy production and conversion]
- EQU24_RS20905: ISKra4 family transposase [Replication, recombination and repair]
- EQU24_RS20935: type II toxin-antitoxin system PemK/MazF family toxin [Signal transduction mechanisms]
- EQU24_RS21445: STAS domain-containing protein [Signal transduction mechanisms]
- EQU24_RS21455: hypothetical protein [Signal transduction mechanisms]
- EQU24_RS21645: hypothetical protein
- trxA (EQU24_RS21665): thioredoxin TrxA [Post-translational modification, protein turnover, and chaperones]
- EQU24_RS21735: biopolymer transporter ExbD [Intracellular trafficking, secretion, and vesicular transport]
- EQU24_RS21740: MotA/TolQ/ExbB proton channel family protein [Intracellular trafficking, secretion, and vesicular transport]
- EQU24_RS21745: hypothetical protein [Intracellular trafficking, secretion, and vesicular transport]
- EQU24_RS21750: DUF3450 domain-containing protein [Cell cycle control, cell division, chromosome partitioning]
- EQU24_RS21760: amidohydrolase [Function unknown]
- EQU24_RS21865: type II toxin-antitoxin system HicB family antitoxin [Function unknown]
- EQU24_RS21910: MotA/TolQ/ExbB proton channel family protein [Intracellular trafficking, secretion, and vesicular transport]
- hflB (EQU24_RS21965): ATP-dependent zinc metalloprotease FtsH [Post-translational modification, protein turnover, and chaperones]

Category: Uncharacterized
